microRNA set: C21orf62-AS1
Species: Homo sapiens
Database: miEAA, miRTarBase mature

microRNAs (8):
hsa-miR-3190-5p, hsa-miR-3926, hsa-miR-4470, hsa-miR-548as-3p, hsa-miR-548s, hsa-miR-6771-3p, hsa-miR-6849-3p, hsa-miR-942-3p
